Organism: Homo sapiens
Source: Enrichr library Rare Diseases AutoRIF ARCHS4 Predictions
Set type: genes associated with a disease
Resource: https://amp.pharm.mssm.edu/geneshot/

Genes (200):
YBX1 SF3B3 SPAG5 NSUN2 SYMPK STRN4 MCM3 GCN1 SRRT LMNB1 KDM5C POLE POLR2A EIF5A SART1 PPM1G APH1A STIP1 PRKDC WDR5 LONP1 SNRNP200 NOC2L ACTN4 RCC1
PPP5C MCM2 UBE2S AKT1 VARS1 EIF4H CNOT1 CHERP NCLN TRAP1 BLTP2 SUPT6H TPX2 CPSF7 MTA2 CAD PTBP1 PKM MKI67 DDX11 MYBL2 HDAC1 NUP153 PRKCSH CARM1
KIF2C PES1 FOXM1 SF3A2 E2F1 ANKRD52 DNM2 BAG6 SLC39A7 NCAPG2 DHX37 CLUH NPLOC4 CCDC71 MCM7 EIF3B LARP1 HDGF HNRNPAB IPO7 MCM4 MOGS TRRAP FUS TRAF7
IPO4 U2AF2 RFWD3 ILF3 ATAD3A SETD1A SSRP1 AP3D1 TCF3 ERF REXO1 HNRNPU IRAK1 PHRF1 ZNF598 HNRNPF AKT1S1 XAB2 PHF19 EEF2 SND1 EIF4G1 NOP9 POM121 SPINDOC
TACC3 SMARCD2 PRPF19 SMPD4 ABCC1 SMG5 THOP1 NELFB TKT H2AX NACC1 CMTR1 DDX54 CALR RAD23B GANAB SENP3 INCENP USP5 KHSRP CDC37 ABL1 SLC7A1 KIFC1 VCP
INTS1 UBTF HNRNPUL1 KPNB1 CNOT3 SLC1A5 ZDHHC5 NCAPD2 DAZAP1 SEPTIN9 PPP6R1 HCFC1 SMARCD1 ESPL1 ACIN1 TAOK2 TCF19 DDB1 MAZ PKMYT1 ETF1 SZRD1 FBXL19 ARHGAP11A RAVER1
ICMT HNRNPL MYBBP1A INPPL1 SCAF1 CCNA2 GTF3C1 DCAF15 TFDP1 DHX38 ATXN2L NUP210 FLII WDR1 POLD1 NCAPD3 NUP188 NUP205 LMNB2 PIEZO1 PABPC4 PRRC2A LRRC59 HUWE1 CDCA5
HASPIN RAB35 KLF16 PPIF MCM5 HIRA UPF1 NDOR1 ALYREF NOP14 SEC61A1 SLC4A2 ANAPC2 CCAR2 SERBP1 AHCY RANGAP1 RNF40 TRIM28 GATAD2A PSMD3 TAF15 RCC2 CDC20 PRPF8

Set: Progeria
